# RNA polymerase I activity

Organism: Homo sapiens
Source: Harmonizome dataset GO Molecular Function Annotations 2023
Set type: molecular function
Association: gene-molecular function associations from curated gene annotations
Measurement: association by literature curation

Catalysis of the reaction: nucleoside triphosphate + RNA(n) = diphosphate + RNA(n+1). Utilizes a DNA template that contains an RNA polymerase I specific promoter to direct initiation and catalyzes DNA-template-directed extension of the 3'-end of an RNA strand by one nucleotide at a time. Can initiate a chain 'de novo'. (Gene Ontology, GO_0001054)

Genes (12):
POLR1A POLR1B POLR1C POLR1D POLR1E POLR1F POLR1H POLR2E POLR2F POLR2H POLR2K POLR2L

Link: http://amigo.geneontology.org/amigo/term/GO:0001054
